positive regulation of protein modification process (GO:0031401)
Caenorhabditis elegans, WormEnrichr library Coexpression Predicted GO Biological Process 2018

Set type: genes predicted for the term from their co-expression with genes already linked to it

Genes (200):
aap-1, alkb-8, ama-1, ani-1, apc-1, apc-17, apr-1, arid-1, aspm-1, athp-2, atl-1, atm-1, bmk-1, cand-1, capg-1, cbp-1, cdh-4, ced-7, cfp-1, chd-3, cls-3, cmtr-1, cnt-2, cogc-1, coh-1,
cpsf-1, cpt-1, crml-1, cua-1, daf-8, dcr-1, ddx-17, depd-5, dhc-1, dnc-1, dpy-28, eel-1, efk-1, egl-27, emb-5, epg-5, F10G7.10, F55F10.1, fzo-1, gck-4, gcn-2, gei-17, gex-2, gex-3, gip-1,
gon-4, gop-1, hcp-6, hecd-1, hgap-2, him-1, hmp-2, hpo-11, hsr-9, imb-3, ints-1, isw-1, lat-1, let-363, let-418, let-526, let-711, let-765, lex-1, lin-12, lin-13, lin-38, lmn-1, lpd-3, lrk-1,
lrp-2, magi-1, math-33, mcd-1, mcm-7, mel-28, mep-1, mes-3, met-2, mrck-1, mtk-1, mtm-3, mtr-4, myrf-2, nfi-1, npp-10, npp-14, npp-21, npp-3, npp-6, npp-8, nurf-1, ogt-1, panl-3, parg-1,
pat-3, patr-1, pbrm-1, pezo-1, phf-10, phkb-1, piki-1, pkn-1, plx-1, pmr-1, pole-1, ppk-3, pqe-1, prp-8, ptp-3, R06F6.8, rbc-1, rbr-2, rgr-1, rme-6, rme-8, rod-1, rpm-1, rrf-2, rrf-3,
sax-2, sax-7, scc-1, scc-2, scc-3, sdc-1, sdc-3, sel-2, set-16, set-2, sfa-1, sftb-1, sin-3, sma-1, sma-9, smc-4, smg-1, smgl-2, smk-1, snf-6, snrp-200, soap-1, sop-2, sorf-2, spat-3,
spc-1, spdl-1, spr-4, spr-5, spt-16, spt-5, src-1, srgp-1, ssl-1, sur-2, T16G12.6, taf-1, tag-151, tam-1, tbc-11, tbc-9, teg-4, ten-1, tftc-1, thoc-1, tim-1, tlk-1, toe-1, tol-1, top-2,
tra-2, trr-1, ttc-7, ubq-1, ubr-1, ubr-5, ulp-2, unc-33, unc-40, vab-1, vps-11, vps-13D, vps-15, vps-16, vps-18, vps-41, vps-50, W07E11.1, wnk-1, xpd-1, xpo-1, zen-4, znfx-1, zoo-1, zyg-9
